# circadian regulation of gene expression

Organism: Danio rerio
Source: Gene Ontology annotations
Aspect: biological process
Evidence codes: IBA biological aspect of ancestor; IDA direct assay; IEA electronic annotation; IMP mutant phenotype; ISS sequence or structural similarity

Any process that modulates the frequency, rate or extent of gene expression such that an expression pattern recurs with a regularity of approximately 24 hours.

Genes annotated directly (10):
- nfil3-5 (nuclear factor, interleukin 3 regulated, member 5): acts upstream of or within, IDA PMID:24423866
- ciartb (circadian associated repressor of transcription b): involved in, IEA; IBA
- nfil3-6 (nuclear factor, interleukin 3 regulated, member 6): acts upstream of or within, IDA PMID:24423866
- nr1d2a (nuclear receptor subfamily 1, group D, member 2a): acts upstream of or within, IDA PMID:24423866
- per3 (period circadian clock 3): acts upstream of or within, IMP PMID:18597743
- bmal1b (basic helix-loop-helix ARNT like 1b): involved in, IDA PMID:29447387; IMP PMID:29447387
- clocka (clock circadian regulator a): acts upstream of or within, IMP PMID:18687681; IMP PMID:23468616 | involved in, IDA PMID:29447387; IMP PMID:29447387; IEA; IBA
- ciarta (circadian associated repressor of transcription a): involved in, IEA; IBA
- nr1d1 (nuclear receptor subfamily 1, group d, member 1): acts upstream of or within, IMP PMID:27171500
- per2 (period circadian clock 2): acts upstream of or within, IMP PMID:29593513; IMP PMID:34539343 | involved in, IBA

Genes annotated directly: involved in, IBA (5):
- cry3a (cryptochrome circadian regulator 3a)
- cry3b (cryptochrome circadian regulator 3b)
- nr0b2a (nuclear receptor subfamily 0, group B, member 2a)
- per1a (period circadian clock 1a)
- si:ch1073-390k14.1 (si:ch1073-390k14.1)

Genes annotated directly: involved in, IEA (4):
- clockb (clock circadian regulator b)
- nampt1 (nicotinamide phosphoribosyltransferase 1)
- nampt2 (nicotinamide phosphoribosyltransferase 2)
- npas2 (neuronal PAS domain protein 2)

Genes annotated directly: involved in, ISS (4):
- egr1 (early growth response 1)
- hdac3 (histone deacetylase 3)
- kdm8 (lysine demethylase 8)
- mycbp2 (MYC binding protein 2)

Identifier: GO:0032922
Parent terms: is a circadian rhythm; is a regulation of gene expression
